regulation of peptidase activity (GO:0052547)
Caenorhabditis elegans, WormEnrichr library GO Biological Process AutoRIF Predicted zscore

Set type: genes predicted for the term from their co-expression with genes already linked to it

Genes (200):
aat-5, abts-3, acy-2, acy-3, aex-3, amt-3, apt-9, arcp-1, atgp-1, B0198.3, bam-2, bug-1, C26D10.6, C34F6.10, cab-1, camt-1, ccb-1, cccp-1, cdka-1, ceh-18, cest-26, cfi-1, cha-1, ckr-2, clh-2,
clip-1, cmk-1, cpna-5, daf-5, dep-1, dgk-1, dgk-5, DH11.5, dlk-1, dmsr-1, dmsr-8, dop-2, dop-5, dyn-1, egl-10, egl-2, egl-44, egl-8, exc-5, exc-7, exp-2, F10E7.9, F20D6.8, F21D12.3, F28E10.1,
F32B5.7, F54G2.1, flp-19, flp-9, fmil-1, frm-3, frpr-9, gar-2, gbb-1, gbb-2, gfrl-1, glb-24, glc-3, gpa-7, gpcp-1, gpr-158, H01G02.3, H10E21.5, H11E01.3, hda-4, hif-1, ida-1, ilcr-1, inx-1, jip-1,
jnk-1, jph-1, K02A6.3, K02F2.5, K05F1.6, kcc-2, kcnl-1, kcnl-3, kin-1, kin-2, kin-29, klc-2, klp-4, kvs-3, lec-3, lev-10, lgc-39, lgc-50, lim-9, lin-14, lin-18, lin-2, lin-59, marc-5, max-1,
mec-1, mfsd-6, mgl-2, mig-39, mpz-1, mrp-1, nca-2, ncr-1, ncs-2, ncx-4, nep-11, nep-21, nep-26, nhr-3, nhr-45, nlp-14, npr-2, npr-28, nrx-1, olrn-1, pde-1, pde-4, pde-6, pdf-1, pdfr-1,
pghm-1, pitp-1, plc-1, plx-2, prhg-1, ptl-1, ptp-1, ptp-3, qui-1, R05G6.10, rbf-1, rgs-6, rhgf-1, rig-3, rpm-1, rpy-1, saeg-1, sbt-1, seb-3, shk-1, shl-1, sipa-1, slo-1, slo-2, sma-9,
snt-4, spv-1, srsy-2, syd-1, syg-1, T12A7.2, T13H5.1, T23F2.2, T28D6.4, T28D6.5, tax-6, tmc-1, tom-1, tpa-1, trk-1, tyra-3, unc-1, unc-10, unc-103, unc-104, unc-13, unc-14, unc-16, unc-18, unc-2,
unc-36, unc-41, unc-43, unc-44, unc-49, unc-53, unc-58, unc-64, unc-7, unc-73, unc-79, unc-80, unc-82, unc-9, vhp-1, VM106R.1, wdfy-3, Y43F8C.3, Y64G10A.7, Y9C2UA.1, ZC190.4, ZC443.4, ZC581.9, zfh-2, ZK265.7
